NEUROD4 (neuronal differentiation 4)
Homo sapiens, ChEA3 tissue library, pancreas

Content: genes co-expressed with the factor in samples of this tissue

Co-expressed genes (300):
HES5, SOX3, POU3F2, DBX1, UNCX, POU3F4, SOX1, FAM181A, CRB2, HOXD4, POU3F3, HOXD3, VANGL2, GSX2, NCAN, RFX4, NEFL, DPYSL5, CELSR2, AC009336.19, SEMA5B, PAX3, CAMKV, SLC6A5, IGDCC3,
NHLH1, HOXD1, LRRC4B, CNTN2, MSI1, NEUROG1, PCDH19, SALL1, FGFBP3, STMN4, NDNF, LRCH2, CNTFR, TUBB2B, RCOR2, CDKN1C, FAM171A2, PHF21B, WSB1, SDK2, GFRA1, RPRM, LLGL1, MARCKS, ZMYM3,
GPR50, SOX2, MPPED1, GFRA3, NRXN3, NELL2, C2CD4C, SCRT2, BTG2, FAM131B, RP11-216N14.5, BRSK1, LBX1, C2orf69P3, BCAM, TFAP2B, CASKIN1, HOXA4, RP11-325K19.6, SLIT1, NHLH2, MEGF10, DCX, IGF2, PROC,
TMEM178A, OTP, PNMA3, CRABP1, OR5M3, ARID3A, RP11-815I9.3, HOXC4, TLX3, CBARP, BHLHE23, RP11-344E13.1, SP8, ZIC1, ELFN1, PPP2R3B, ADGRB2, IGFBP2, P2RX3, PLD3, NRARP, PTPRS, MEX3B, LCN9, LHX5,
HS3ST4, HS6ST2, SPSB4, CPZ, HES6, HES1, AUTS2, KDM6B, KCNT2, ARX, SOX21, PBXIP1, SOX11, CECR2, HOXB1, PPP6R2P1, AC138647.1, FNDC5, TTYH1, RHBDL3, EGR1, GPC4, IRF2BPL, GPM6B, PTPRZ1,
GPC2, KCNH6, DMRT3, KCNH8, RP11-364B14.3, IGDCC4, FGF11, CADM3, TMEM190, BRSK2, LY6H, SERPINF2, MAF, CARTPT, LRRN1, PPP1R3B, HOXC5, PTCH1, MOXD1, IER2, CADM4, JPH3, GDF3, RP5-961K14.1, NPW,
GALNT16, GTF2IP1, CXXC4, FIGNL2, SETD5, RAD1P2, WDR86, GOLGA2P10, EFNB3, SBK1, IFT140, F7, TLCD4, CSN1S1, RP11-104C4.4, SAT1, NACAD, RP11-433A19.2, LRAT, EFS, HES4, FRZB, CHGA, FTCD, NES,
LMX1B, MAGED4, KLHDC8B, GREB1, FAR2P1, NEUROG2, DOT1L, ROBO3, MVB12B, FOXB1, NPAS4, ARK2C, SHROOM2, DENND2A, MEIS3, EMID1, MYCN, AC104131.1, HIC2, PHOX2B, RP11-179G8.1, FAM219A, AC096582.8, NLGN2, MYCL,
NINL, FOXA2, ACVR2B, FREM2, FAR2P4, CYP4F27P, EBF4, FOXP4, HOXA1, VPS37D, HOXA5, PRKCG, TMEM47, PPP1R2P4, SEZ6L, ATF3, MKRN4P, TXNIP, HIF3A, PRKAB2, APC2, GRIN3B, PCDHGB4, ITIH1, TLCD3B,
RP11-656G20.1, KLF2P1, VTN, IRF2BP2, AQP10, PURG, BOC, NOVA2, P2RX4, COL4A5, CCDC8, IRX1, RP4-669L17.8, AFDN, LRRC73, SMIM10L2B, PRR5-ARHGAP8, SLC34A3, PLCL1, CAMSAP3, CRISPLD1, SLC15A2, VSTM2L, NR2F6, RNF44,
RNF224, RBM46, OR8X1P, PBX2, MID1IP1, NYAP1, PTPRD, NIPSNAP1, SMTNL2, FGD1, EVX2, CTNND2, HMX1, MAGED4B, ZFTA, ELAPOR2, STOX2, NYNRIN, BMP3, ACSS3, GSTA3, CACNA1I, GPR173, CCDC136, DUSP15,
C17orf107, HNRNPA0, TMEM121B, CELSR3, PABPC5, H1-10, RP11-96L14.8, SSC4D, CASK, ZNF764, GAL3ST3, JUN, GAREM2, MSL1, CERS1, GTF2I, NKX1-1, KCNN1, CRTC1, LHFPL1, ELAVL2, OVGP1, CDO1, POU4F1, FOXA1
